# positive regulation of cell cycle (GO:0045787)

Organism: Drosophila melanogaster
Source: FlyEnrichr library GO Biological Process GeneRIF
Set type: genes linked to the term through PubMed papers that mention both

Genes (16):
JIL-1, hpo, sav, Tctp, Skp2, mts, wts, dap, ttk, par-6, dac, p115, aPKC, e(r), pzg, Cdk1
